GO term: negative regulation of nephron tubule epithelial cell differentiation
Species: Mus musculus
Database: Gene Ontology annotations
Description: Any process that decreases the frequency, rate or extent of nephron tubule epithelial cell differentiation.
Identifier: GO:0072183
Parent terms: is a regulation of nephron tubule epithelial cell differentiation; is a negative regulation of kidney development; is a negative regulation of epithelial cell differentiation involved in kidney development
Regulates: negatively regulates nephron tubule epithelial cell differentiation
Child terms with annotated genes: negative regulation of metanephric nephron tubule epithelial cell differentiation (1)
Aspect: biological process
Evidence codes: IMP mutant phenotype

Genes annotated directly (1):
- Osr1 (odd-skipped related transcription factor 1): involved in, IMP PMID:16790474

Further genes annotated to more specific terms (1):
- Stat1 (signal transducer and activator of transcription 1)
